Organism: Homo sapiens
Source: Enrichr library DSigDB
Set type: genes related to a drug: targets, kinase assay hits, perturbation signatures and literature links
Resource: http://tanlab.ucdenver.edu/DSigDB/DSigDBv1.0/

Genes (15):
STK3, AKT1, KDR, SLK, CSNK1D, STK16, PDPK1, PDGFRB, RET, AKT3, MAP3K5, CDK16, KIT, CSNK1E, AKT2

Gene set: oxindole i TTD 00009978
